Gene set: Acid reflux
Species: Homo sapiens
Database: Enrichr library DisGeNET
Set type: genes associated with a disease
Resource: https://www.disgenet.org

Genes (139):
EXT2 CHAT MYMK MEIS2 HLA-DRB1 RNF125 ARNT2 HIVEP2 RAI1 WNK1 IRF5 DDOST DSP COL1A2 DEAF1 CCN2 SFTPA1 ORC4 RET HNRNPH2 COL5A1 GLRB RPL10 RERE LAMA2
DDC ASPA ASXL1 ATP7A MLXIPL FLII MID1 TRMT10C ASCL1 ABCC8 NTNG1 MECP2 KLHL7 KIAA0319L ORC6 SHROOM4 PYCR1 POGZ NRXN1 LBR ORC1 COL13A1 MAP3K7 SCN9A CHAMP1
RETREG1 ALDH18A1 HRAS SMC1A NIPBL FAM120AOS SSR4 KIF1A SEMA3E LETM1 POLG NPHS1 AMER1 ATRX TCF4 SKI STN1 ATP11A IQSEC2 RRM2B FLCN KCNAB2 TERC FLNA SFTPC
SLC6A3 PARN SETD5 GPHN RAD21 PHOX2B TECPR2 PRDM16 FAM13A RPS6KA3 SHANK3 MCEE SLC6A5 ELP1 TSPYL1 DPP9 FBXL4 GABBR2 ELN COL5A2 NSD2 BRAF KMT2A LTBP4 SLC46A1
CDC6 TYMP ADAMTS2 FOXG1 CCR6 SNRPB GABRD NEXMIF UBA5 SLC9A6 SMG9 SFTPA2 PPM1D TERT CTBP1 TFAP2A MUC5B SMC3 SAMD9 FGFRL1 ABCA3 CDKL5 RTEL1 PIGN AFF4
SALL1 COL1A1 EBF3 NALCN FMR1 CHD7 DHCR7 PIEZO1 CAV1 RHBDF2 HDAC8 STXBP1 GLRA1 CPLX1
